Transcription factor: Cp190 (Centrosomal protein 190kD) (part 1 of 3)
Species: Drosophila melanogaster
Database: TFLink, small- and large-scale evidence

Targets (7859):
0670, 1, 128up, 14-3-3epsilon, 14-3-3zeta, 140up, 18w, 18w-RA, 3, 312, 4E-T, 5-HT1A, 5PtaseI, a, a10, a6, AANATL7, Aatf, Aats-gly-RB, Aats-lys-RC, Aats-val-RA, ab, Abca3, ABCB7, ABCB7-RA,
ABCB7-RB, ABCD, Abcd3, abd-A, Abd-B, abitram, Abl, Abp1, Ac13E, Ac76E, Ac78C, Ac78C-RA, Acadvl, Acam, ACAT, Acat1, Acat2, Acbp1, Acbp2, Acbp3, ACC, AcCoAS, Ace, Acf, achi,
Ack, Ack-like, Acn, Acox3, Acox57D-p, Acsl, Acsl-RA, ACSL1, Acsx1L, Acsx1R, Acsx2, Act42A, Act57B, Act5C, Actbeta, Actn, Actn3, ACXD, Acyp, Acyp2, Ada, Ada2a, Ada2b, Ada3, AdamTS-A,
AdamTS-B, Adar, Adat1, Adck1, Adck5, Adf1, Adgf-A, Adgf-A2, Adi1, AdipoR, Adk2, Adk3, adp, Adsl, Adss, Aduk, Aef1, Afg3l2, aft, Afti, AGBE, AGBE-RA, AgmNAT, ago, AGO1,
AGO2, AGO3, Agpat1, Agpat2, Agpat3, Agpat4, Agps, agt, Ahcy, AhcyL1, AIF, AIMP1, AIMP2, AIMP3, ais, Ak1, Ak6, Akap200, aKap4, AkhR, akirin, Akr1B, Akt, AlaRS, AlaRS-m,
Alas, alc, Ald1, Aldh, Aldh-III, Aldh-III-RE, Aldh-III-RI, Aldh-RA, Aldh7A1, Alg-2, Alg1, Alg10, Alg11, Alg13, Alg14, Alg2, Alg3, Alg7, Alg9, Alh, Alh-RI, Alhambra, alien, ALiX, AlkB,
Alms1a, Alp1, Alp12, Alp6, alph, alph-RE, alpha-catenin-related-RA, alpha-Catr, alpha-Est1, alpha-Est10, alpha-Est2, alpha-Est3, alpha-Est3-RA, alpha-Est9, alpha-Man-Ia, alpha-Man-Ib, alpha-Man-IIa, alpha-Man-IIb, alpha-Spec, alpha4GT1, alphaKap4, alphaSnap, alphaTub67C, alphaTub84B, alphaTub84D,
Alr, AlstR-RB, alt, Amacr, amn, amon, AMPdeam, Amph, AMPKalpha, Amun, amx, ana, ana1, ana2, ana3, Ance, anchor, angel, Ank2, Ank2-RH, Ankle2, Ankrd49, anne, anon-WO0118547.139, anon-WO0140519.217,
anon-WO0172774.138, anon-WO0172774.89, anox, Anp, Anp32a, Ant2, Antp, antr, AnxB11, AnxB9, aos, Aos1, AOX2, ap, AP-1-2beta, AP-1gamma, AP-1mu, AP-1sigma, AP-1sigma-RA, AP-2alpha, AP-2mu, AP-2sigma, Apc, ApepP, aph-1,
aPKC, Apl, apolpp, app, APP-BP1, Appl, Aprt, Aps, apt, apt-RB, Apt1, AQP, aqz, aralar1, Arc1, Arc42, Archease, Arf1, Arf4, Arf6, ArfGAP1, ArfGAP3, Arfip, Arfrp1, Argk1,
Argk2, Argp, ArgRS, ArgRS-m, ari-1, ari-2, Ark-RB, Arl1, Arl2, Arl4, Arl5, Arl8, arm, armi, Arms, Arp1, Arp10, Arp2, Arp3, Arp5, Arp53D, Arp8, Arpc1, Arpc2, Arpc3A,
Arpc3B, Arpc4, Arpc5, arr, Ars2, Art1, Art3, Art4, Art7, Art8, Arts, Arv1, arx, Asap, Asator, Asciz, asf1, ash1, ash2, Ask1, asl, AsnRS, AsnRS-m, AsnS, asp,
Asph, ASPP, AspRS, AspRS-m, asrij, ast, AstA-R1, AstC, asun, Asx, Atac1, Atac2, Atac3, Ate1, Atet, Atf-2, Atg1, Atg13, Atg14, Atg16, Atg17, Atg18a, Atg18b, Atg2, Atg3,
Atg4a, Atg4b, Atg5, Atg6, Atg7, Atg8a, Atg9, atl, atms, atos, Atox1, ATP6AP2, ATP7, ATP8A, Atpalpha, ATPCL, ATPsynB, ATPsynbeta, ATPsynC, ATPsynCF6, ATPsynD, ATPsyndelta, ATPsynE, ATPsynF, ATPsynG,
ATPsyngamma, ATPsynO, AttA, Atx2, Atxn7, aurA, aurB, aus, aux, ave, Aven, awd, Axn, axo, Axs, Axs-RB, Axud1, az2, azot, B4, B52, bab2, babo, Bacc, baf,
bai, Baldspot, ball, bam, Bap111, Bap170, Bap55, Bap60, barc, bark, barr, baz, bbc, bbc-RB, Bbd, bbg, bbg-RC, BBIP1, BBS1, BBS1-RA, bbx, bc10, BCAS2, Bcat, bcd,
BcDNA, BcDNA.GH02340, BcDNA.GH02439, BcDNA.GH03108, BcDNA.GH04637, BcDNA.GH05095, BcDNA.GH06032, BcDNA.GH06193, BcDNA.GH07466, BcDNA.GH07921, BcDNA.GH08385, BcDNA.GH08789, BcDNA.GH09358, BcDNA.LD22679, BcDNA.LD23371, BcDNA.LD34475, BcDNA:AT03227, BcDNA:LD21794, bchs, BckdhA, BCL7-like, bcn92, Bdbt, bdg, Bdp1,
bdwf, BEAF-32, BEAF-32-RA, beag, beat-Ia, beat-Ia-RA, beat-IIIa, beat-IIIa-RA, beat-IIIc, beat-Vb, beg, bel, Bem46, ben, bero, Best1, Best2, BEST:GH12586, Bet1, Bet3, Bet5, beta'COP, beta-Man, beta-PheRS, beta-Spec,
beta3GalTII, beta4GalNAcTA, beta4GalNAcTB, beta4GalT7, betaCOP, betaGlu, betaTub56D, betaTub60D, betaTub97EF, BG:DS00941.11, Bgb, BHD, bi, BI-1, bic, BicC, BicD, Bicra, bif, BigH1, bigmax, Bin1, bin3, bip1, bip2-RA,
Bka, bl-RB, blanks, Blm, Blos1, Blos3, Blos4, blot, blot-RB, blot-RC, blow, blow-RA, blow-RB, blp, blw, bma, Bmcp, bmm, BNIP3, bnl, boca, bocks, BOD1, Boh2, boi,
boi-RD, bol, bon, bonsai, Boot, bor, bora, BORCS5, BORCS6, BORCS7, borr, botv, BoYb, br, Br140, brat, Brca2, Brd7-9, Brd8, Bre1, brk, brm, Brms1, brn, Bro,
brp, brp-RF, Brr2, bru-2-RE, bru-3-RA, bru2, bru3, Bruce, Bruce-RA, brun, brv3, BRWD3, brwl, bs, bsd, bsf, Bsg, bsk, bt, bt-RA, BTBD9, BtbVII, btd, BthD, Btk,
btn, btn-RA, Btnd, btsz, btz, btz-RB, Bub1, BubR1, Buffy, bug, Bug22, BuGZ, bun, bur, bur-RA, bves, bwa, Bx, Bx42, by, bys, c, c(2)M, c(3)G, c11.1,
c12.1, c12.2, C15, C3G, ca, Ca-alpha1D, CaBP1, cac, cact, cactin, cad, Cad74A, Cad87A, CadN, Cadps, Caf1-105, Caf1-105-RA, Caf1-180, Caf1-180-RB, Caf1-55, cag, CAH15, CAH3, CAH7, CAHbeta,
cal1, CalpA, CalpB, CalpC, Calr, Cals, caly, Cam, CaMKII, Camp, Camta, cana, CanA-14F, CanB, CanB2, Cand1, CAP, Cap-D3, Cap-D3-RA, Cap-G, Cap-H2, Cap-H2-RB, Cap-RA, Caper, Capr,
caps, capt, capu, car, CASK, casp, casp-RB, cass, Cat, cathD, caup, cav, caz, cbc, Cbl, Cbp20, Cbp80, Golgin97, cbt, Ccdc114, CCDC53, Ccdc56, Ccdc58, Ccdc85, CCHa1,
CCHa1-R, CCHa2, Cchl, CCKLR-17D1, CCKLR-17D3, Ccm3, CCT1, CCT2, CCT3, CCT4, CCT5, Cct5-RB, CCT6, CCT7, CCT8, Ccz1, CD98hc, Cda5, CDase, Cdc14, Cdc16, cdc16-RA, Cdc27, Cdc37, Cdc42,
Cdc45, Cdc5, Cdc50, Cdc6, Cdc7, Cdep, CdGAPr, cdi, cdi-RA, Cdk12, Cdk2, CDK2AP1, Cdk4, Cdk5, Cdk5alpha, Cdk7, Cdk8, Cdk9, cdm, Cds, Ced-12, ced-6, CenB1A, cenB1A-RB, CenG1A,
Cenp-C, Cep135, Cep164, Cep97, cer, Cerk, cert, cerv, Cf2, Cftr, cg, cg-RF, CG10011, CG10026, CG10041, CG10053, CG10057, CG10068, CG10077, CG10098, CG10126, CG10137, CG10139, CG10151, CG10151-RD,
CG10165, CG10171, CG10177, CG10185, CG10186-RA, CG10194, CG10195, CG10209, CG10211, CG10220, CG10222, CG10232, CG10249-RJ, CG10254, CG10257, CG10260-RB, CG10265-RB, CG10274, CG10283, CG10283-RB, CG10286, CG10321, CG10324, CG10332, CG10333,
CG10338, CG10340, CG10344, CG10344-RA, CG10347, CG10348, CG10353, CG10353-RD, CG10355, CG10365, CG10366, CG10373-RA, CG10375, CG10383, CG10405, CG10413, CG10418, CG10431, CG10431-RA, CG10433, CG10435, CG10438, CG10444, CG10445, CG10462,
CG10466, CG10467, CG10467-RA, CG10470, CG10479, CG10492, CG10494, CG10508, CG10508-RG, CG10508-RH, CG10509, CG10512, CG10512-RA, CG10513, CG10513-RB, CG10516, CG10517, CG10527, CG10543, CG10543-RC, CG10555, CG10561, CG10565, CG10576, CG10581,
CG10584, CG10600, CG10602, CG10621, CG10631, CG10638, CG10646, CG10660, CG10669, CG10700, CG10731, CG10731-RA, CG10737, CG10738, CG10738-RA, CG1074, CG10747, CG10802, CG10803, CG10804, CG10809, CG10853, CG10854, CG10859, CG10863,
CG10864, CG10866, CG10874, CG10874-RB, CG10898, CG10903, CG10904, CG10914, CG10916, CG10931, CG10936, CG10947, CG10948, CG10948-RB, CG10949, CG10959, CG10962, CG10973, CG10979, CG10982, CG10984, CG10984-RB, CG1103, CG11030, CG11034,
CG11035, CG11044, CG11049-RE, CG1105, CG11050, CG11052, CG11071-RA, CG11076, CG11089, CG11093-RA, CG11095, CG11099, CG11109, CG11110, CG11122, CG11123, CG11125, CG11127, CG11131, CG11138-RC, CG11149, CG11151, CG1116, CG11165-RA, CG11168,
CG11168-RA, CG11178, CG11180, CG11180-RA, CG11198-RA, CG11200, CG11247, CG11257, CG11257-RA, CG11267, CG11279, CG11279-RA, CG11293-RA, CG11309, CG11317, CG11333, CG11352-RD, CG11353, CG11356, CG11357, CG11360, CG11362, CG11396, CG11398, CG11403,
CG11409, CG11413, CG11414, CG11417, CG1142, CG11426, CG11436, CG11444, CG11454, CG11456, CG1146, CG11474, CG11504-RA, CG11523, CG11537, CG11537-RA, CG11560, CG11560-RA, CG11562, CG11563, CG11586, CG11590, CG11593, CG11597, CG11597-RA,
CG11601, CG11608, CG11608-RA, CG11617, CG11638, CG11638-RA, CG11655, CG11658, CG11674, CG11686, CG11699, CG11710, CG11714, CG1172, CG11723, CG11737, CG11756, CG11771, CG11776-RA, CG11777, CG11777-RA, CG11779, CG11779-RA, CG11779-RB, CG11788,
CG11790, CG11791, CG11808, CG11811, CG11815, CG11825, CG11828, CG11838-RB, CG11839, CG11839-RA, CG11842, CG11844-RB, CG11854, CG11854-RA, CG11857, CG11858, CG11859-RA, CG11870-RC, CG11872-RA, CG11873-RA, CG11882, CG11883, CG11885, CG11902, CG11906,
CG11920, CG11927, CG11935, CG11961, CG11963-RB, CG11964, CG11970, CG11975, CG11980, CG11983, CG11986, CG11999, CG12010, CG12010-RB, CG12014-RA, CG12016, CG12024, CG12024-RB, CG12025, CG12054, CG12065, CG12071, CG12071-RA, CG12075, CG12077-RA,
CG12081, CG12091, CG12093, CG12099, CG12104, CG12106, CG12107, CG12112, CG12118, CG12121, CG12123, CG12128, CG12128-RA, CG12129, CG12134, CG12155, CG12159, CG12159-RA, CG12171, CG12177, CG12182, CG12194, CG12204, CG12211, CG12213,
CG12213-RB, CG12214-RB, CG12219, CG12236, CG12237, CG12253, CG12258, CG1227, CG12279, CG12288, CG12288-RA, CG12290, CG12299, CG12316, CG12320, CG12320-RA, CG12321, CG12325, CG1233, CG12338-RA, CG12341, CG12343, CG12355, CG1236, CG12379,
CG12384, CG12391, CG12395, CG12398, CG12398-RA, CG12402, CG12439, CG12477, CG12493, CG12499, CG12520, CG12522, CG12522-RA, CG12531, CG12531-RA, CG12541, CG12547, CG12560, CG12567, CG12567-RC, CG12567-RE, CG12576, CG12594, CG12605, CG12605-RC,
CG12608, CG12617, CG12617-RA, CG12643, CG1265, CG12659, CG12698, CG12702, CG1271, CG12713, CG12716, CG12728, CG1273, CG12746, CG1275, CG12765-RA, CG12768, CG12772-RA, CG12773, CG12795, CG12811, CG12814, CG12818, CG12826, CG12826-RA,
CG12848, CG12849, CG12851, CG12863, CG12863-RA, CG12868, CG12877, CG12883, CG12909, CG12926, CG12929, CG12929-RA, CG12929-RB, CG12935, CG12942, CG12948, CG12950-RA, CG12963, CG12963-RB, CG12963-RD, CG12974, CG12977-RA, CG12985, CG12986, CG12991,
CG13001, CG13002, CG13003, CG13004, CG13004-RA, CG13005, CG13014, CG13016, CG13018, CG13028, CG13028-RA, CG13032, CG1304, CG13045, CG13066, CG13073, CG13077, CG13084, CG13084-RA, CG13085, CG13086, CG13087-RA, CG13088, CG13088-RA, CG1309,
CG13117, CG13123, CG13126, CG13148, CG13151, CG13151-RA, CG1316, CG13165-RA, CG13169, CG13169-RA, CG1317, CG13170, CG13170-RA, CG13177, CG13185, CG13192, CG13197, CG13204, CG13216, CG13220, CG13248, CG13250, CG13252, CG13282, CG13284,
CG13284-RB, CG13293, CG13295, CG13299, CG13299-RA, CG13312, CG13312-RA, CG13318, CG13319, CG13326, CG13334, CG13337, CG13337-RA, CG13339, CG13339-RA, CG13344, CG13344-RA, CG13365, CG13366-RB, CG13367, CG13369, CG13372, CG13373, CG13375, CG13384,
CG13384-RF, CG13392, CG13398, CG1344, CG13445, CG13445-RA, CG13484, CG13501, CG13512, CG13515, CG13528, CG13531, CG13551, CG13560, CG13560-RA, CG13575, CG13575-RA, CG13585, CG13599, CG1360, CG13603, CG13623, CG13625, CG13630, CG13654,
CG13667, CG13667-RB, CG13671, CG13689, CG13692, CG13698, CG13707, CG1371, CG13742, CG13743, CG13748, CG13751, CG13760, CG13760-RB, CG13762-RB, CG13766, CG13770, CG13771, CG13775, CG13775-RA, CG13776, CG13784, CG13800-RA, CG13806, CG13807,
CG13810, CG13810-RA, CG13837, CG13850, CG13868, CG13876, CG13876-RA, CG13887, CG13887-RB, CG13887-RC, CG13893, CG13895, CG13896, CG13901, CG13907, CG13912, CG13917, CG13928, CG13937, CG13949, CG13955, CG13970, CG13970-RA, CG13982, CG13994,
CG13996, CG14005, CG14015, CG14036, CG14036-RA, CG1407, CG14073, CG14074, CG14085, CG14104, CG14130, CG14135, CG14143, CG14143-RA, CG1416, CG14160, CG1418, CG14182, CG14183, CG14186, CG14187, CG14194, CG14196, CG14200, CG14200-RA,
CG14207, CG14207-RA, CG14210, CG14220, CG14223, CG14229, CG14232, CG14235-RA, CG14244, CG14252, CG14253, CG14270, CG14275, CG14292, CG14292-RA, CG14304, CG14304-RB, CG14309, CG14312, CG14314, CG14321, CG14321-RA, CG14322, CG14326, CG14339,
CG14341, CG14352, CG14353-RA, CG14355, CG14359-RA, CG14367, CG14367-RA, CG1440, CG14400, CG14401, CG14406, CG14406-RA, CG14408, CG14408-RC, CG14411, CG14414, CG14434, CG14435, CG14438-RB, CG14440, CG14441, CG14442, CG14442-RA, CG14446-RA, CG14464,
CG14478, CG14480, CG14481, CG14483, CG14502, CG14543, CG14545, CG14561, CG14562, CG14568, CG14609, CG14610, CG14613, CG14630, CG14630-RA, CG14645, CG14646, CG14650, CG14656-RA, CG14657, CG14664, CG14664-RA, CG14667, CG14668, CG14671,
CG14676, CG1468, CG14688-RB, CG14693, CG14695, CG14696, CG14696-RA, CG14708, CG14710, CG14712, CG14715, CG14721, CG14731, CG14742, CG14755-RA, CG14762, CG14762-RA, CG14764, CG14764-RA, CG14764-RB, CG14767, CG14767-RB, CG14777, CG14778, CG14778-RA,
CG14786-RA, CG14795, CG14796-RA, CG14805, CG14810, CG14814-RA, CG14817, CG14819, CG14829, CG14837, CG14837-RC, CG14841, CG14852, CG14852-RA, CG14853, CG1486, CG14860, CG14864, CG14864-RA, CG14876, CG14879, CG14881, CG14882, CG14882-RA, CG14883,
CG14891, CG14891-RA, CG14893, CG14903, CG14907, CG14907-RB, CG1492, CG14929-RA, CG14931, CG14932, CG14932-RB, CG14933, CG14947, CG14965, CG14966, CG14967-RA, CG14968, CG14969, CG14971, CG14982, CG14984, CG14985, CG14985-RB, CG14990, CG14990-RA,
CG14995, CG14995-RC, CG14995-RD, CG15011, CG15012, CG15019, CG15024, CG15025, CG1504, CG15042, CG15047, CG15073, CG15082, CG15083, CG15086, CG15096, CG15097, CG15098, CG15111, CG15115, CG15117, CG15117-RC, CG15118, CG15120, CG15120-RA,
CG1513, CG15160, CG15186, CG15196, CG15200, CG15201, CG15208, CG15211, CG15213, CG15237, CG15245, CG15246, CG15247, CG15247-RA, CG15267-RA, CG15279, CG1529, CG15306, CG15308, CG15308-RB, CG15317, CG1532, CG15335-RB, CG15347, CG15347-RB,
CG15351-RA, CG15356, CG15356-RA, CG15358, CG15362, CG15365, CG15375, CG15386, CG15387, CG15387-RA, CG15390, CG15404, CG15404-RA, CG15407, CG15414, CG15432, CG15435, CG15439, CG15443, CG15445, CG15456, CG15456-RA, CG15460-RB, CG15460-RC, CG15465,
CG15482, CG15484, CG15514, CG15517, CG15523-RB, CG15525, CG15528, CG15530, CG15533, CG15533-RA, CG15535, CG15536, CG15544, CG15561, CG15594, CG15601, CG15609-RE, CG15611, CG15628, CG15629, CG15639, CG15643, CG15653, CG15653-RA, CG15673,
CG15673-RC, CG15676, CG15701, CG15706, CG1571, CG15711, CG15715, CG15717, CG15728, CG15739, CG15742, CG15742-RC, CG15744-RA, CG15747, CG1575, CG15754, CG15754-RA, CG15760, CG15771, CG1578, CG15784, CG15814, CG1582, CG15822, CG15824,
CG15861, CG15877, CG15881-RA, CG15888, CG15891-RA, CG15892, CG15894, CG15908, CG15912, CG15916, CG15922, CG15923, CG15930, CG1603, CG1607, CG1620, CG1622, CG1628, CG1632, CG1636, CG1637, CG1647, CG1648, CG1662, CG1663,
CG16700, CG1671, CG16711, CG16717, CG16718-RB, CG16721, CG16736, CG16736-RA, CG16739, CG16751, CG16753, CG1677, CG16775, CG16787, CG16804, CG16833-RB, CG16849-RA, CG16863, CG16888, CG16890, CG16896, CG16903, CG16908-RA, CG16936-RA, CG1695,
CG16952, CG16953, CG16970-RA, CG16971, CG16972, CG16974, CG16974-RA, CG16986, CG16989, CG17002, CG17019, CG1703, CG17050-RA, CG17068, CG17078, CG17090-RA, CG17105, CG17107, CG17109, CG17109-RA, CG17110, CG17124, CG17127, CG17127-RA, CG17145,
CG17159, CG17186, CG17187, CG17207, CG17209-RC, CG17219, CG17221, CG17224, CG17230, CG17233, CG17249, CG17260, CG17264, CG17266, CG17271, CG17272, CG17292, CG17327, CG17328, CG17337-RA, CG17338, CG17343, CG17361, CG17364, CG1737,
CG17370-RC, CG17375, CG17375-RA, CG1738, CG17385, CG17490, CG17493, CG17494-RB, CG1750, CG17508, CG17508-RA, CG17544, CG17562, CG17568, CG17570, CG17574, CG17575, CG17593, CG17597, CG17599-RA, CG17600, CG17612, CG17612-RA, CG17625, CG17636,
CG17636-RA, CG1764, CG17646, CG17646-RA, CG17648, CG17652, CG17660, CG17681, CG17681-RA, CG17689-RA, CG17712, CG17721, CG17734, CG17734-RB, CG17735-RB, CG17740, CG17746, CG17754, CG17754-RA, CG17770, CG17776, CG17778, CG17806, CG17816, CG17829-RC,
CG17834, CG17838-RE, CG17838-RF, CG17841, CG17855, CG17883, CG1792, CG17928, CG17977, CG17982, CG17985, CG18004, CG18004-RA, CG18011, CG18048, CG18065-RA, CG18067-RA, CG18081, CG1809, CG18094, CG1812, CG18135, CG18135-RA, CG18135-RC, CG18135-RD,
CG18170, CG18213, CG18213-RB, CG1824, CG18249, CG18249-RA, CG18259, CG18262, CG18273, CG18278, CG18343, CG1835, CG18418, CG18418-RA, CG18420, CG18428, CG18428-RA, CG1847, CG18476, CG18480, CG18480-RA, CG18528, CG18549, CG18596, CG18599,
CG18649, CG18649-RA, CG18659, CG18659-RA, CG18731, CG18731-RA, CG18747, CG18747-RB, CG18764, CG18766, CG18815-RA, CG18870, CG1896, CG1902, CG1907, CG1909, CG1910, CG1927, CG1941, CG1943, CG1946, CG1951, CG1965, CG1983, CG1998,
CG2003, CG2004, CG2006, CG2017, CG2059, CG2063, CG2076, CG2082, CG2100, CG2116, CG2124, CG2126, CG2147, CG2159, CG2162, CG2176, CG2186, CG2201, CG2202, CG2211, CG2217, CG2218, CG2224, CG2225, CG2246,
CG2247, CG2260, CG2310, CG2321, CG2493, CG2519, CG2540, CG2604, CG2641, CG2656, CG2685, CG2694, CG2698, CG2701, CG2712, CG2736, CG2747, CG2765, CG2767, CG2790, CG2794, CG2807, CG2812, CG2818, CG2852,
CG2865, CG2875, CG2887, CG2889, CG2906, CG2909, CG2921, CG2924, CG2926, CG2931, CG2938, CG2964, CG2972, CG2991, CG2993, CG30001, CG30005-RA, CG30015, CG30016, CG30020, CG30022, CG30026, CG30036, CG30046-RB, CG30051-RC,
CG30059, CG30065, CG30076, CG3008, CG30083, CG30083-RA, CG30087, CG30089, CG3009, CG30091, CG30091-RA, CG30094-RA, CG30096, CG30098, CG30099, CG30100, CG30103, CG30105, CG30120, CG30122, CG30122-RB, CG30156, CG30158, CG30182, CG30259,
CG30269, CG30269-RA, CG30271, CG30271-RC, CG30271-RD, CG30273-RA, CG30278, CG30279, CG30289, CG3032, CG30338, CG30346, CG30349, CG3036, CG30369, CG30373, CG30377, CG30377-RA, CG30378, CG30379, CG3038, CG30380, CG30381-RB, CG30387-RG, CG30389,
CG30392, CG30392-RA, CG30394, CG3040, CG30414-RA, CG30423, CG30423-RB, CG30427, CG30427-RC, CG30428, CG30440, CG3045, CG30466, CG30466-RA, CG30472, CG30472-RA, CG30484, CG30484-RA, CG30486, CG30491, CG3061, CG3065, CG3085, CG3091, CG31030-RA,
CG31033-RB, CG31033-RE, CG31036, CG31038, CG31038-RC, CG3104, CG31041, CG31041-RA, CG31063, CG31064, CG31064-RE, CG31075, CG31076, CG31098, CG31100, CG31109, CG31111, CG31120-RB, CG31122, CG31123, CG31125, CG31126, CG31126-RA, CG31141, CG31149-RA,
CG31169, CG31169-RB, CG31176, CG31188, CG31195, CG31211, CG31220-RA, CG31224, CG31232, CG31251, CG31279, CG31279-RB, CG31287, CG31287-RA, CG31337, CG31342, CG31360, CG31367-RA, CG31368, CG31370, CG31372, CG31373, CG31381, CG31381-RA, CG31388-RA,
CG31392, CG31392-RA, CG31436, CG31441, CG31493, CG31495, CG31516, CG31522, CG31522-RD, CG31550, CG3156, CG31612, CG31619-RB, CG31626, CG31626-RB, CG3163, CG31635, CG31636-RA, CG31637, CG3164, CG31643, CG3165, CG31650, CG31678, CG3168,
CG31688, CG31689, CG31705, CG31715, CG31717, CG31720-RA, CG31729, CG31735, CG31751, CG31759, CG31759-RC, CG3176, CG31763-RA, CG31777, CG31789, CG31793, CG31798, CG31800, CG31809, CG31810, CG31812-RB, CG31821, CG31832, CG3184, CG31848,
CG31848-RA, CG31875, CG31875-RA, CG31886, CG31909, CG31922, CG31928, CG31955, CG31974, CG3198, CG31998, CG31998-RA, CG31999, CG32016-RC, CG32017, CG32019-RC, CG32019-RD, CG32022, CG32024, CG32039-RA, CG32043-RC, CG32061, CG32066, CG32069, CG32071,
CG32074, CG32084, CG32091, CG32095, CG32100, CG32104, CG32104-RB, CG32107, CG32107-RA, CG32115, CG32133-RA, CG32147, CG32158-RE, CG32161, CG32163, CG32164-RA, CG32176, CG32194, CG32195, CG32195-RA, CG32196, CG32202, CG32221, CG3223, CG32235,
CG32243, CG32249, CG3225, CG3226, CG32263-RA, CG32264, CG32264-RB, CG32264-RE, CG32264-RF, CG32267, CG32276, CG32280, CG32301, CG32301-RC, CG32306-RD, CG32313, CG32316, CG32364-RA, CG32365, CG32369, CG32377-RA, CG32409, CG32425, CG32428, CG32428-RA,
CG32436, CG32440, CG32448, CG32452, CG32452-RB, CG32457, CG32473, CG32473-RA, CG32473-RB, CG32473-RC, CG32483, CG32512, CG32521-RA, CG3253, CG32536, CG32541-RA, CG32547, CG32549-RA, CG32554, CG32573, CG32573-RA, CG32576, CG32579, CG32584, CG32625,
CG32626-RD, CG32638, CG32647, CG32679, CG32679-RA, CG32681, CG32683, CG32685-RC, CG32695, CG32700, CG32705, CG32708, CG32708-RA, CG32717-RA, CG32741-RA, CG32756, CG32763-RA, CG32767, CG32767-RB, CG3277, CG32772, CG32782-RC, CG32808, CG32808-RA, CG32812,
CG32813, CG32813-RC, CG32813-RD, CG32813-RE, CG32817, CG32817-RA, CG32832, CG32856, CG32920, CG3294, CG32944, CG32944-RF, CG32955, CG32982, CG33017, CG33017-RB, CG33047, CG33056-RE, CG33062, CG33067, CG3308, CG33080, CG33082-RA, CG3309, CG33093,
CG33111, CG33116, CG33138-RA, CG33143, CG33143-RC, CG33144, CG33154, CG33155, CG33158, CG33170, CG33170-RA, CG33171-RE, CG33172, CG33177, CG33199, CG33203, CG33205-RC, CG33205-RH, CG33228, CG33228-RA, CG33230, CG33232-RA, CG33256-RA, CG33260-RB, CG33260-RC,
CG33272, CG33275-RC, CG33282-RB, CG33288, CG33290, CG33298, CG33303-RA, CG33346, CG3335, CG33453, CG33465, CG33465-RB, CG33474, CG33474-RA, CG33475, CG33476, CG33484-RA, CG33493, CG33493-RA, CG33494, CG33500, CG33514, CG33515-RA, CG33523, CG33523-RD,
CG33555-RA, CG33558-RA, CG3356, CG3358, CG33626, CG33632, CG33635, CG33635-RA, CG3364, CG33644, CG33645, CG33647, CG33654, CG33679, CG33679-RA, CG3368, CG33691-RB, CG33695, CG33714-RA, CG33721, CG33770, CG33775, CG33784, CG33786-RA, CG33791,
CG33791-RB, CG33792, CG33932, CG33934, CG33941, CG33946, CG33947, CG33958, CG33964, CG33969, CG33977-RA, CG33981, CG33995, CG34001, CG34001-RA, CG34002, CG34002-RA, CG34005, CG34005-RA, CG34005-RB, CG34007, CG34012-RA, CG34015, CG3402, CG34021
